Organism: Homo sapiens
Source: Harmonizome dataset PFOCR Pathway Figure Associations 2024
Set type: pathway
Association: protein-pathway associations extracted from figures in published literature
Measurement: association by literature curation

Genes (8):
IRS1 MLST8 RICTOR IGF1 MTOR EIF4E RHEB PDK1

Gene set: PMC3116645__F1
Mammalian target of rapamycin (mTOR) signaling pathway (Pathway Figure Optical Character Recognition, )
Study: PMC3116645
Link: https://pfocr.wikipathways.org/figures/PMC3116645__F1.html
